# S(+)-APOMORPHINE

Organism: Homo sapiens
Source: Harmonizome dataset DGIdb Drug Targets 2026
Set type: drug
Association: protein-drug associations by data aggregation and curation
Measurement: association by data aggregation

Genes (8):
THPO, HIF1A, KDM4E, HSD17B10, MAPT, TP53, VDR, CYP1A2

Link: https://dgidb.org/results?searchType=drug&searchTerms=S(+)-APOMORPHINE
